# GOBP_REGULATION_OF_PROTEIN_LOCALIZATION_TO_NUCLEUS

Organism: Mus musculus
Source: MSigDB 2026.2.Mm, GO biological process

regulation of protein localization to nucleus

Members (182):
1700009N14Rik, Agtr2, Akap1, Akap5, Akt1, Angpt1, Apod, App, Atp13a2, Bag3, Bmp4, Brca1, Cabp1, Cacnb4, Card10, Cav2, Cd2ap, Cd36, Cdh1, Cdk1, Cdk5rap3, Cdkn2a, Chp1, Chp2, Cldn18,
Cops9, Crebbp, Ctnna1, Cwh43, Dclk1, Dclk2, Dclk3, Dmap1, Dtx3l, Ect2, Edn1, Efcab7, Ei24, Eif2ak3, Ep300, Epm2a, F2, Fam170a, Fbxo4, Fermt1, Fermt2, Flcn, Flna, Fnip1, Fyn,
Gbp4, Gli3, Glis2, Glul, Gm49336, Gper1, Gsk3b, Hcls1, Hdac3, Hm629797, Hnf4a, Hnrnpm, Hsp90aa1, Hsp90ab1, Htt, Hyal2, Ifnar1, Ifnar2, Ifnb1, Ifng, Igtp, Il6, Ilrun, Ins1, Ins2,
Ipo5, Ipo7, Irgm1, Irgm2, Jak1, Jak2, Jup, Kat7, Lamtor5, Larp7, Lats1, Lats2, Lep, Limk2, Lmna, Lzts2, Maged1, Mapk1, Mapk14, Mark3, Mavs, Mcoln1, Mcrs1, Mdfic, Mepce,
Mfhas1, Mtor, Nf1, Nf2, Nfkbia, Ngfr, Nmd3, Nolc1, Npm1, Nup54, Nup62, Nutf2, Nvl, Ogt, Ormdl3, Otud7b, Park7, Parp1, Parp9, Pik3r1, Pik3r2, Pin1, Pin1rt1, Pinx1, Pkia,
Pkig, Polr1a, Ppp3cb, Prkaa1, Prkcd, Prkcq, Prkd1, Psen1, Ptgs2, Ptpn22, Ptpn5, Rab23, Ran, Rasl2-9, Rassf5, Rbm22, Rragc, Sesn2, Shh, Sigmar1, Sin3a, Sirt1, Sirt6, Smo, Src,
Stk11, Sumo1, Sumo3, Tardbp, Tcf7l2, Tek, Tert, Tesk1, Tfrc, Tgfb1, Tgfb2, Tgs1, Tmem98, Tnfrsf1a, Tpr, Trim28, Trim29, Trim40, Trim8, Tyk2, Uaca, Ubr5, Ufm1, Wwtr1, Xbp1,
Yap1, Ywhab, Ywhae, Ywhaz, Zc3h12a, Zic1, Zpr1

Exact source: GO:1900180
